Set: hsa-miR-4701-3p
Species: Homo sapiens
Database: Harmonizome dataset TargetScan Predicted Nonconserved microRNA Targets
Link: http://www.targetscan.org/cgi-bin/targetscan/vert_70/targetscan.cgi?mirg=hsa-miR-4701-3p
Set type: microRNA
Association: target gene-microRNA associations predicted using nonconserved miRNA seed sequences
Measurement: association by computational motif search

Genes (434):
SLC66A1LP, EPM2A, ETFRF1, KRTAP9-3, CCDC30, KRTAP9-2, KRTAP9-9, POLR1C, NCR3, KRTAP9-8, TBX5, KRTAP9-4, LURAP1L, CD37, HSD17B4, PRPF38B, SUOX, PCCA, CAMK2D, BEST1, ADH6, DPH6, DUOX1, PLCB4, ABCC6,
HMGN5, SPTBN1, FGF13, GLYATL2, TBCK, NAT2, MFAP5, LIPA, DAAM1, PHLDB2, MPDU1, OR2W5, TNP2, PTRH2, WDR93, RBM4, PLA2G4B, PTCH1, JMJD7-PLA2G4B, FBXL2, PCSK1, FUS, TRIM5, OSBPL1A, WWP2,
CCT6A, FERMT1, PPEF2, NTS, ADAT1, FAM222A, WASHC2A, ANKRD12, MYO3B, RPS24, ABCA6, CGNL1, STAMBP, ZNHIT1, ARHGAP20, HAX1, SYK, CCR2, TYRO3, KLF11, CBX3, WAS, TMEM100, AGMAT, VWA3B,
PRR23B, TMEM169, ZCCHC17, CXCL9, PANK3, FSD1L, WDR5B, CLDN18, RPE, IFT22, EXOC3L2, USP14, ATP2B2, PLD1, TMPRSS11E, USP1, BDH2, RBBP9, SLC39A9, KCNJ14, ANKFY1, UTP20, KRTAP1-5, KRT31, TRPM5,
CLIP3, SLC8A3, VANGL1, LURAP1, AQP11, MYO1B, RNF212, CD1E, SYT16, KIF1C, BCAN, ZNF623, XK, GRM7, ALOX15, INSM2, SVOP, CDK12, FGFR3, JPH3, FAM220A, UBASH3A, APOBEC3H, CHMP3, ARHGDIB,
DISC1, ACTR1B, SLC25A17, RNF103-CHMP3, ARHGEF11, FLT1, GGPS1, NRG3, COX15, LSMEM2, RTL5, SLC7A14, DOK5, XIRP1, MAT2A, VGLL2, CCDC140, MSRB2, TRIM54, TTC33, GJA4, PAX7, ZNF827, TMPRSS15, PCDHA9,
SLC35E1, LNX2, ATP5MC3, RNF157, NUDT7, WDR89, SDR9C7, GPA33, MIF4GD, C10orf71, KLHDC7B, ST7L, FAM171A1, SLC35D4, POF1B, ULK1, OTC, NYNRIN, TMEM250, FAM13C, USF3, LEKR1, NRIP2, SLC38A6, ALOX15B,
CFD, CDC50B, NR5A2, PTHLH, SEMA4G, BACE2, CDY1, PBLD, ABCG4, EMP2, CDY1B, TMED9, GSTA2, ADAMTS5, CXorf66, FAM169A, TENM4, ZMYM2, ZNF142, CWF19L1, ZFYVE28, ENKUR, DCUN1D4, ATP8B3, FN1,
AUP1, JAKMIP1, TBC1D23, SMPD4, DHX9, FAM47E, NR2C1, CT62, SELENOT, ACP2, PMPCB, LRMDA, NOTO, WDR20, BEX3, ZSCAN18, LMBR1, PDK3, GNS, ADD3, SH3BGRL2, FAXDC2, ADPGK, EDNRB, ARK2C,
IFI6, GDPD4, PLCL1, UNC45B, RGS7BP, GORASP1, EFEMP1, PHF7, SALL3, ADGRE2, TET2, ZNF615, MIS12, TXNDC16, NAA15, CUX1, FYB2, MATN2, C1orf162, NOTCH4, C16orf46, BCL2L11, APH1B, RAX2, ZNF510,
NEXMIF, APOBEC2, HHIPL1, PARP3, TCF19, ADAMDEC1, CEP104, ZNHIT6, TSPAN33, ZNF674, KIT, LRRFIP1, MAGEA5P, VSIG1, ZFR, LOC100533997, PLIN3, KDM5C, AP2B1, MPP7, RPS8, MASP1, RNASE9, LMOD2, ZNF460,
DRAM1, METAP1, CARD16, YARS1, SFTPA2, NOP10, SEPTIN8, PRKAA1, IL20RA, SLC25A26, PTGS1, ZNF292, ALS2CL, BAIAP2L1, LHX6, STUM, KLK10, RUBCN, METTL16, MRGPRX3, LYPD6, AEBP1, C14orf180, ZNF543, MALT1,
CHRM3, GNAS, CCDC150, SERPINB7, AZIN1, PABIR3, BTNL3, LOC253044, NRF1, MISO1, MTMR3, EXOSC3, PCDHB13, SLC38A10, H4C6, F2RL2, TRAPPC10, NDFIP1, C18orf54, ZNF732, KCNH5, LARP6, SNED1, TSC22D1, ZNF599,
MED18, B3GALNT2, SIM1, LRRC59, USP13, FAT3, ETV1, RHOF, DHFR, SEM1, CAMKK2, CACUL1, CCDC89, BAZ1A, GABBR2, OR11A1, BEND7, ZNF548, PDE6B, BMPR1A, POM121, BPY2C, LYL1, ARLN, CLEC4M,
DENND1B, DHRS12, BPY2B, ENTR1, VCPIP1, PFKFB2, ORC4, LRIT1, LINC03042, RNF224, RBMX, SYNJ2, ZNF282, HECW1, SLC35E2A, SOX2, NKX3-1, SIN3A, ZFP37, RPEL1, PCDHB7, BPY2, ZNF823, MET, RTL9,
SFTPA1, SS18L1, RIOK1, KDM4C, KAT6B, DNAJC15, GCNT4, ZNF554, TMEM80, USH1C, MN1, TMEM151A, PER3, NRGN, GDI1, VPS26C, ROPN1, NETO2, CCDC110, PLBD2, C18orf63, PTPRB, NAMPT, PRKCI, CDHR3,
CITED2, STARD7, MC1R, PIAS3, TNPO3, CDKL4, MS4A3, IGFBP3, UBL4A, PKD2, SMURF1, PDZD7, BAIAP3, WARS1, ZSCAN22, ZNF385B, NOL6, DACT2, ZNF221, TICAM2, AQP1, MUC13, NRK, TMED7-TICAM2, NEUROD2,
TNFRSF10B, HHLA1, SGCD, UBQLN3, TCEAL6, ZNF587B, ATP6V1C1, TMEM97, PATL1
